Curated Gene Ontology annotations of one organism
Evidence codes: ISS sequence or structural similarity

mitochondrial inner membrane (cellular component, GO:0005743)
- MT-CYB (Cytochrome b): located in, ISS

Organism: Artibeus glaucus watsoni
